Organism: Homo sapiens
Source: Harmonizome dataset GAD Gene-Disease Associations
Set type: disease
Association: gene-disease associations curated from genetic association studies
Measurement: genetic association by data aggregation from genome-wide association and other genetic association studies

Genes (7):
HLA-A, HLA-B, HLA-C, HLA-DPB1, HLA-DQA1, HLA-DQB1, HLA-DRB1

Set: multiple sclerosis; neuromyelitis optica
disease cluster belonging to disease group immune (Genetic Association Database)
